Organism: Homo sapiens
Source: miEAA, NPInter mature

microRNAs (40):
hsa-miR-10a-3p, hsa-miR-10b-3p, hsa-miR-1236-3p, hsa-miR-1252-5p, hsa-miR-1289, hsa-miR-1321, hsa-miR-1827, hsa-miR-185-3p, hsa-miR-25-3p, hsa-miR-29b-2-5p, hsa-miR-302a-3p, hsa-miR-30a-3p, hsa-miR-30b-3p, hsa-miR-30c-1-3p, hsa-miR-30d-3p, hsa-miR-30e-3p, hsa-miR-3153, hsa-miR-3179, hsa-miR-3198, hsa-miR-32-3p, hsa-miR-3202, hsa-miR-335-3p, hsa-miR-363-3p, hsa-miR-367-3p, hsa-miR-4263,
hsa-miR-4269, hsa-miR-4306, hsa-miR-4309, hsa-miR-4313, hsa-miR-4325, hsa-miR-4644, hsa-miR-493-3p, hsa-miR-505-3p, hsa-miR-513b-5p, hsa-miR-543, hsa-miR-555, hsa-miR-616-3p, hsa-miR-624-3p, hsa-miR-92a-1-5p, hsa-miR-92b-3p

microRNA set: BSN
